Organism: Drosophila melanogaster
Source: Alliance of Genome Resources disease annotations (part 1 of 2)
Evidence codes: IEA electronic annotation

Associated genes (499):
- CG7328: marker via orthology, IEA based on Khk (Rno)
- Ogg1 (8-oxoguanine DNA glycosylase): marker via orthology, IEA based on Ogg1 (Rno)
- ATPsynD: marker via orthology, IEA based on Atp5pd (Rno)
- IKKbeta: implicated via orthology, IEA based on Ikbkb (Rno)
- Spn28B: marker via orthology, IEA based on Serpinf1 (Rno)
- GstT1: implicated via orthology, IEA based on GSTT1 (Hsa)
- Stat92E: implicated via orthology, IEA based on Stat1 (Rno), Stat5b (Rno) | marker via orthology, IEA based on Stat3 (Rno)
- ry: marker via orthology, IEA based on Xdh (Rno)
- Hrb87F: marker via orthology, IEA based on Hnrnpa2b1 (Rno)
- Glut1: marker via orthology, IEA based on SLC2A1 (Hsa), SLC2A3 (Hsa), Slc2a1 (Rno), Slc2a3 (Rno)
- AstC-R1 (Allatostatin C receptor 1): marker via orthology, IEA based on Sstr1 (Rno), Sstr2 (Rno), Sstr5 (Rno)
- Cdk9: marker via orthology, IEA based on Cdk9 (Rno)
- v: marker via orthology, IEA based on Tdo2 (Rno)
- nec: marker via orthology, IEA based on Serpinf1 (Rno)
- sl (small wing): marker via orthology, IEA based on Plcg1 (Rno)
- Cyp301a1: implicated via orthology, IEA based on Cyp27b1 (Rno)
- Pi3K21B: marker via orthology, IEA based on Pik3r1 (Rno)
- CG7333: marker via orthology, IEA based on Slc22a2 (Rno)
- gig: marker via orthology, IEA based on Tsc2 (Rno)
- Pten: marker via orthology, IEA based on Pten (Rno)
- sut3 (sugar transporter 3): marker via orthology, IEA based on Slc2a2 (Rno), Slc2a4 (Rno)
- Alas: marker via orthology, IEA based on Alas1 (Rno)
- Spn28Dc: implicated via orthology, IEA based on Serpine1 (Rno)
- CG8562: marker via orthology, IEA based on CPB2 (Hsa)
- Hsp60C: marker via orthology, IEA based on Hspd1 (Rno)
- Pxd: marker via orthology, IEA based on Mpo (Rno)
- CycB: marker via orthology, IEA based on Ccnb1 (Rno)
- Pbgs: marker via orthology, IEA based on ALAD (Hsa), Alad (Rno) | implicated via orthology, IEA based on Alad (Rno)
- dhd: marker via orthology, IEA based on Txn1 (Rno)
- Dop1R2: marker via orthology, IEA based on Adra1a (Rno)
- smp-30: marker via orthology, IEA based on Rgn (Rno)
- ItgaPS4: implicated via orthology, IEA based on ITGA2 (Hsa)
- CG17751: implicated via orthology, IEA based on Slc22a1 (Rno) | marker via orthology, IEA based on Slc22a2 (Rno)
- CG2641: marker via orthology, IEA based on Txnip (Rno)
- hry: marker via orthology, IEA based on Hes5 (Rno)
- CG42269: implicated via orthology, IEA based on Slc22a1 (Rno)
- Pfas: marker via orthology, IEA based on Pfas (Rno)
- Cyp12d1-d (Cytochrome P450 12d1 distal): implicated via orthology, IEA based on Cyp27b1 (Rno)
- ppk16: marker via orthology, IEA based on Scnn1b (Rno)
- Dcp-1: marker via orthology, IEA based on Casp3 (Rno)
- CG4829: marker via orthology, IEA based on GGT1 (Hsa), Ggt1 (Rno)
- wit: marker via orthology, IEA based on Bmpr2 (Rno)
- Hmgcl: marker via orthology, IEA based on Hmgcl (Rno)
- Ugt49B1: marker via orthology, IEA based on Ugt2b1 (Rno)
- sut1: marker via orthology, IEA based on Slc2a2 (Rno), Slc2a4 (Rno)
- Adk2 (Adenosine kinase 2): marker via orthology, IEA based on Adk (Rno)
- CG8654: implicated via orthology, IEA based on Slc22a1 (Rno)
- mew: marker via orthology, IEA based on Itga3 (Rno)
- pnr (pannier): marker via orthology, IEA based on Gata4 (Rno)
- AstC-R2: implicated via orthology, IEA based on Oprm1 (Rno) | marker via orthology, IEA based on Oprk1 (Rno), Sstr1 (Rno), Sstr2 (Rno), Sstr3 (Rno), Sstr5 (R
- Cyp312a1: marker via orthology, IEA based on Cyp19a1 (Rno)
- CG16727: implicated via orthology, IEA based on Slc22a1 (Rno)
- CG6431: marker via orthology, IEA based on Lpl (Rno)
- Balat: implicated via orthology, IEA based on Slc22a1 (Rno) | marker via orthology, IEA based on Slc22a2 (Rno)
- Glo1: implicated via orthology, IEA based on GLO1 (Hsa)
- Snmp2: marker via orthology, IEA based on Cd36 (Rno)
- Hex-A: implicated via orthology, IEA based on GCK (Hsa), Gck (Rno)
- Cyp18a1: implicated via orthology, IEA based on CYP2C9 (Hsa)
- dl: marker via orthology, IEA based on Rela (Rno)
- fw: marker via orthology, IEA based on APOH (Hsa) | implicated via orthology, IEA based on Selp (Rno)
- mt:ND4L: implicated via orthology, IEA based on MT-ND4L (Hsa)
- Ac3: marker via orthology, IEA based on Adcy3 (Rno)
- CG18420 (uncharacterized protein): marker via orthology, IEA based on Cma1 (Rno)
- Uch-L5: marker via orthology, IEA based on Uchl5 (Rno)
- CG17633: marker via orthology, IEA based on CPB2 (Hsa)
- CG1105: marker via orthology, IEA based on Txnip (Rno)
- Gs2: marker via orthology, IEA based on Glul (Rno)
- CG30414: marker via orthology, IEA based on Cfd (Rno)
- kri (krishah): marker via orthology, IEA based on Uprt (Rno)
- CG3376: implicated via orthology, IEA based on Smpd1 (Rno)
- CtsL4: marker via orthology, IEA based on Ctsl (Rno)
- CG34448: marker via orthology, IEA based on Lipc (Rno)
- D: marker via orthology, IEA based on Sox2 (Rno)
- CG12289: marker via orthology, IEA based on Khk (Rno)
- Trpgamma (Transient receptor potential cation channel gamma): marker via orthology, IEA based on Trpc1 (Rno)
- CG3108: marker via orthology, IEA based on CPB2 (Hsa)
- Eglp4: marker via orthology, IEA based on Aqp1 (Rno), Aqp2 (Rno), Aqp4 (Rno)
- Drice: marker via orthology, IEA based on Casp3 (Rno)
- Bhmt: marker via orthology, IEA based on Mtr (Rno)
- Gfat1: marker via orthology, IEA based on Gfpt1 (Rno)
- Ugt35D1: marker via orthology, IEA based on Ugt2b1 (Rno)
- r-l: marker via orthology, IEA based on Umps (Rno)
- blw (bellwether): marker via orthology, IEA based on Atp5f1a (Rno)
- Prat: marker via orthology, IEA based on Ppat (Rno)
- veil: marker via orthology, IEA based on Nt5e (Rno)
- CG7084: marker via orthology, IEA based on Slc22a2 (Rno) | implicated via orthology, IEA based on Slc22a1 (Rno)
- CG14297: implicated via orthology, IEA based on ACP1 (Hsa)
- cact: implicated via orthology, IEA based on Nfkbia (Rno)
- mei-9 (meiotic 9): marker via orthology, IEA based on Ercc4 (Rno)
- CG10621: marker via orthology, IEA based on Mtr (Rno)
- CG17036: implicated via orthology, IEA based on SLC19A2 (Hsa)
- Tom40: marker via orthology, IEA based on Tomm40 (Rno)
- Ass: marker via orthology, IEA based on Ass1 (Rno)
- Gabat: implicated via orthology, IEA based on Abat (Rno)
- Gad1: implicated via orthology, IEA based on Gad1 (Rno)
- Pu: marker via orthology, IEA based on Gch1 (Rno)
- nrv2: marker via orthology, IEA based on Atp4b (Rno)
- Egfr: implicated via orthology, IEA based on Egfr (Rno) | marker via orthology, IEA based on EGFR (Hsa)
- Toll-9: marker via orthology, IEA based on Tlr2 (Rno)
- CG4465 (uncharacterized protein): marker via orthology, IEA based on Slc22a12 (Rno)
- CG1492: marker via orthology, IEA based on GGT1 (Hsa)
- CG2993: marker via orthology, IEA based on Txnip (Rno)
- ImpL2: implicated, CEA (Df(3L)GN19|ImpL2<Def20>) PMID:36504086; CEA (Df(3L)GN19|ImpL2<Def42>) PMID:36504086; CEA (Df(3L)BSC370|ImpL2<Def20>) PMID:36504086; 1 more
- CG8630: marker via orthology, IEA based on Scd (Rno)
- CG18258: marker via orthology, IEA based on Lpl (Rno)
- Ras85D: marker via orthology, IEA based on Hras (Rno)
- LPCAT (Lysophosphatidylcholine acyltransferase): marker via orthology, IEA based on Lpcat1 (Rno)
- Hmbs: marker via orthology, IEA based on Hmbs (Rno)
- spok: implicated via orthology, IEA based on CYP1A1 (Hsa), Cyp1a1 (Rno)
- Gbeta13F: implicated via orthology, IEA based on GNB3 (Hsa)
- lic: marker via orthology, IEA based on Map2k3 (Rno), Map2k6 (Rno)
- GABA-B-R1: marker via orthology, IEA based on Gabbr1 (Rno)
- fzo (fuzzy onions): marker via orthology, IEA based on Mfn2 (Rno)
- Ugt301D1: marker via orthology, IEA based on Ugt2b1 (Rno)
- Gfat2: marker via orthology, IEA based on Gfpt1 (Rno)
- CG2915: marker via orthology, IEA based on CPB2 (Hsa)
- arg: marker via orthology, IEA based on Arg1 (Rno), Arg2 (Rno)
- ninaB: marker via orthology, IEA based on Rpe65 (Rno)
- Clk: implicated via orthology, IEA based on Clock (Mmu)
- cyc: marker via orthology, IEA based on Bmal1 (Rno) | implicated via orthology, IEA based on Bmal1 (Mmu)
- EcR: marker via orthology, IEA based on Nr1h3 (Rno)
- CG13559: marker via orthology, IEA based on Litaf (Rno)
- dUTPase: implicated via orthology, IEA based on DUT (Hsa)
- Eno: marker via orthology, IEA based on Eno2 (Rno)
- Spn88Ea: implicated via orthology, IEA based on Serpinc1 (Rno) | marker via orthology, IEA based on Serpinc1 (Rno), Serpinf1 (Rno)
- LpR1: marker via orthology, IEA based on Ldlr (Rno), Vldlr (Rno)
- Irk1 (Inwardly rectifying potassium channel 1): implicated via orthology, IEA based on KCNJ11 (Hsa) | marker via orthology, IEA based on Kcnj11 (Rno)
- CG14856: implicated via orthology, IEA based on Slc22a1 (Rno) | marker via orthology, IEA based on Slc22a2 (Rno)
- CG42249: marker via orthology, IEA based on Nt5e (Rno)
- CG17139: marker via orthology, IEA based on Vdac1 (Rno)
- Tl: marker via orthology, IEA based on TLR4 (Hsa), Tlr2 (Rno), Tlr4 (Rno) | implicated via orthology, IEA based on TLR4 (Hsa)
- Tpi: marker via orthology, IEA based on Tpi1 (Rno)
- hop: marker via orthology, IEA based on Jak3 (Rno)
- amon: marker via orthology, IEA based on Pcsk2 (Rno)
- tau: implicated via orthology, IEA based on Mapt (Rno)
- Ance: marker via orthology, IEA based on Ace (Rno), Ace2 (Rno)
- BckdhB: marker via orthology, IEA based on Bckdhb (Rno)
- Spn38F: marker via orthology, IEA based on Serpinf1 (Rno)
- Tehao: implicated via orthology, IEA based on TLR4 (Hsa) | marker via orthology, IEA based on TLR4 (Hsa), Tlr2 (Rno), Tlr4 (Rno)
- wfs1: implicated via orthology, IEA based on WFS1 (Hsa); IEA based on Wfs1 (Rno)
- SERCA: implicated via orthology, IEA based on Atp2a2 (Rno) | marker via orthology, IEA based on Atp2a1 (Rno), Atp2a2 (Rno), Atp2a3 (Rno)
- Orct2: marker via orthology, IEA based on Slc22a2 (Rno) | implicated via orthology, IEA based on Slc22a1 (Rno)
- CG11843: marker via orthology, IEA based on Cfd (Rno)
- Cyp12e1: implicated via orthology, IEA based on Cyp27b1 (Rno)
- Delta: marker via orthology, IEA based on Dll4 (Rno)
- Ih (I[[h]] channel): marker via orthology, IEA based on Hcn1 (Rno), Hcn2 (Rno), Hcn3 (Rno)
- CG9747: marker via orthology, IEA based on Scd (Rno)
- CG4408: marker via orthology, IEA based on CPB2 (Hsa)
- ppk: marker via orthology, IEA based on Scnn1b (Rno)
- Octbeta3R: marker via orthology, IEA based on Adrb1 (Rno), Adrb3 (Rno)
- Mdr65: implicated via orthology, IEA based on Abcb1b (Rno), Abcb4 (Rno) | marker via orthology, IEA based on Abcb1b (Rno)
- tomboy40: marker via orthology, IEA based on Tomm40 (Rno)
- Ide: marker via orthology, IEA based on Ide (Rno)
- Hsp60D: marker via orthology, IEA based on Hspd1 (Rno)
- Ugt49C1: marker via orthology, IEA based on Ugt2b1 (Rno)
- SREBP: marker via orthology, IEA based on Srebf1 (Rno)
- CG43336: marker via orthology, IEA based on Cfd (Rno)
- cd: marker via orthology, IEA based on Mpo (Rno)
- CG8888: marker via orthology, IEA based on Bdh1 (Rno)
- Pde11: implicated via orthology, IEA based on Pde5a (Rno)
- CG7766: implicated via orthology, IEA based on Phka1 (Rno)
- Pvf1: marker via orthology, IEA based on Pdgfb (Rno)
- Ugt36D1: marker via orthology, IEA based on Ugt2b1 (Rno)
- promL: implicated via orthology, IEA based on Prom1 (Rno)
- CG7560: marker via orthology, IEA based on Mthfr (Rno) | implicated via orthology, IEA based on MTHFR (Hsa)
- CG4017: marker via orthology, IEA based on CPB2 (Hsa)
- Hex-C: implicated via orthology, IEA based on GCK (Hsa), Gck (Rno)
- Galphai: marker via orthology, IEA based on Gnat1 (Rno), Gnat3 (Rno)
- CG10086: marker via orthology, IEA based on Txnip (Rno)
- Hasp: marker via orthology, IEA based on APOH (Hsa)
- Pepck2: implicated via orthology, IEA based on Pck1 (Rno)
- mys: marker via orthology, IEA based on Itgb1 (Rno), Itgb3 (Rno)
- Sod2: marker via orthology, IEA based on Sod2 (Rno)
- ATPsynCF6L: marker via orthology, IEA based on Atp5pf (Rno)
- CG18641: marker via orthology, IEA based on Lpl (Rno)
- Decay: marker via orthology, IEA based on Casp3 (Rno) | implicated via orthology, IEA based on Casp6 (Rno)
- Ccn: marker via orthology, IEA based on Ccn2 (Rno)
- ppk12 (pickpocket 12): marker via orthology, IEA based on Scnn1b (Rno)
- Hmgcr: implicated via orthology, IEA based on HMGCR (Hsa), Hmgcr (Rno)
- CCKLR-17D3: marker via orthology, IEA based on Cckbr (Rno)
- SCAP: marker via orthology, IEA based on Scap (Rno)
- Max: implicated via orthology, IEA based on mxl-3 (Cel)
- CG5665: marker via orthology, IEA based on Lpl (Rno)
- p53: marker via orthology, IEA based on Tp53 (Rno), Tp63 (Rno)
- Trxr2: marker via orthology, IEA based on Txnrd1 (Rno), Txnrd2 (Rno)
- regucalcin: marker via orthology, IEA based on Rgn (Rno)
- porin: marker via orthology, IEA based on Vdac1 (Rno)
- Ho (Heme oxygenase): marker via orthology, IEA based on Hmox1 (Rno)
- CG10339: marker via orthology, IEA based on Cel (Rno)
- Cyp305a1: marker via orthology, IEA based on Cyp2b1 (Rno), Cyp2e1 (Rno) | implicated via orthology, IEA based on CYP2C9 (Hsa)
- Sod1: marker via orthology, IEA based on Sod1 (Rno)
- sgg: marker via orthology, IEA based on Gsk3a (Rno)
- Cyp12a4: implicated via orthology, IEA based on Cyp27b1 (Rno)
- Spn47C: marker via orthology, IEA based on SERPINA7 (Hsa), Serpinf1 (Rno)
- CG30273: marker via orthology, IEA based on Litaf (Rno)
- sima: marker via orthology, IEA based on Hif1a (Rno)
- pan: implicated via orthology, IEA based on TCF7L2 (Hsa)
- CG11811: marker via orthology, IEA based on Guk1 (Rno)
- Prip: marker via orthology, IEA based on Aqp1 (Rno), Aqp2 (Rno)
- Hsp60A: marker via orthology, IEA based on Hspd1 (Rno)
- Nos: implicated via orthology, IEA based on Nos1 (Rno), Nos3 (Rno) | marker via orthology, IEA based on Nos2 (Rno), Nos3 (Rno)
- Prat2: marker via orthology, IEA based on Ppat (Rno)
- MRP: marker via orthology, IEA based on Abcc2 (Rno), Abcc3 (Rno)
- Desat1: marker via orthology, IEA based on Scd (Rno)
- mgl: marker via orthology, IEA based on Lrp2 (Rno)
- CG18748: marker via orthology, IEA based on Txnip (Rno)
- Ggt-1 (gamma-glutamyl transpeptidase): marker via orthology, IEA based on Ggt1 (Rno)
- Ptp61F: marker via orthology, IEA based on PTPN1 (Hsa)
- Hsp83: marker via orthology, IEA based on Hsp90aa1 (Rno)
- loqs: marker via orthology, IEA based on Prkra (Rno)
- ppk28: marker via orthology, IEA based on Scnn1b (Rno)
- GstT3: implicated via orthology, IEA based on GSTT1 (Hsa)
- CG31121: marker via orthology, IEA based on Abcg2 (Rno), Abcg8 (Rno)
- Gnmt: marker via orthology, IEA based on Gnmt (Rno)
- for: marker via orthology, IEA based on Prkg1 (Rno)
- CCKLR-17D1: marker via orthology, IEA based on Cckbr (Rno)
- Nach: marker via orthology, IEA based on Scnn1b (Rno)
- Sod3: marker via orthology, IEA based on Sod1 (Rno)
- bur: marker via orthology, IEA based on Gmps (Rno)
- FoxP: marker via orthology, IEA based on Foxp3 (Rno)
- brm (brahma): marker via orthology, IEA based on Smarca4 (Rno)
- ATPsynbeta: marker via orthology, IEA based on Atp5f1b (Rno)
- CG7335: marker via orthology, IEA based on Khk (Rno)
- Spn28Da: marker via orthology, IEA based on Serpinf1 (Rno)
- Crtc: implicated via orthology, IEA based on Crtc2 (Rno)
- Uch-L5R: marker via orthology, IEA based on Uchl5 (Rno)
- CG17636: marker via orthology, IEA based on GGT1 (Hsa), Ggt1 (Rno)
- Ance-3: marker via orthology, IEA based on Ace2 (Rno)
- CG7551 (uncharacterized protein): marker via orthology, IEA based on Khk (Rno)
- Nepl21: marker via orthology, IEA based on Ece1 (Rno)
- bmm: implicated via orthology, IEA based on atgl-1 (Cel)
- Drip: marker via orthology, IEA based on Aqp1 (Rno), Aqp2 (Rno), Aqp4 (Rno)
- scb: implicated via orthology, IEA based on ITGA2 (Hsa)
- Hr96: marker via orthology, IEA based on Nr1i3 (Rno) | implicated via orthology, IEA based on VDR (Hsa)
- 5-HT2B: marker via orthology, IEA based on Htr2a (Rno)
- Tollo: marker via orthology, IEA based on Tlr4 (Rno)
- fabp: marker via orthology, IEA based on Fabp3 (Rno), Fabp4 (Rno)
- CG13516: marker via orthology, IEA based on Litaf (Rno)
- Argp: implicated via orthology, IEA based on ACP1 (Hsa)
- CG7882: marker via orthology, IEA based on Slc2a1 (Rno), Slc2a2 (Rno), Slc2a3 (Rno), Slc2a4 (Rno)
- CG7140: implicated via orthology, IEA based on G6PD (Hsa) | marker via orthology, IEA based on G6pd (Rno)
- spo: implicated via orthology, IEA based on CYP1A1 (Hsa), Cyp1a1 (Rno)
- Rel: marker via orthology, IEA based on Nfkb2 (Rno)
- gbb: implicated, CEA (P{UAS-gbb.K}unspecified) PMID:27484164
- CG3165: marker via orthology, IEA based on Trex2 (Rno)
- mt:Cyt-b: marker via orthology, IEA based on Mt-cyb (Rno)
- eEF2 (eukaryotic translation elongation factor 2): marker via orthology, IEA based on Eef2 (Rno)
- rl: marker via orthology, IEA based on Mapk1 (Rno) | implicated via orthology, IEA based on Mapk1 (Rno), Mapk3 (Rno)
- CG18746: marker via orthology, IEA based on Txnip (Rno)
- Atg6 (Autophagy-related 6): marker via orthology, IEA based on Becn1 (Rno)
- CG6231: implicated via orthology, IEA based on Slc22a1 (Rno) | marker via orthology, IEA based on Slc22a2 (Rno)
- ple: marker via orthology, IEA based on Th (Rno)
- Hey: marker via orthology, IEA based on Hey1 (Rno)
- CG9701: implicated via orthology, IEA based on Lct (Rno)
- CG6574: implicated via orthology, IEA based on SLC19A2 (Hsa)
- CG45067: implicated via orthology, IEA based on Prom1 (Rno)
- Fuca: marker via orthology, IEA based on FUCA1 (Hsa)
- CG4250: marker via orthology, IEA based on Litaf (Rno)
- slo: marker via orthology, IEA based on Kcnma1 (Rno)
- CG10486: implicated via orthology, IEA based on Slc22a1 (Rno) | marker via orthology, IEA based on Slc22a2 (Rno)
- Aprt: marker via orthology, IEA based on Aprt (Rno)
- Ugt49B2: marker via orthology, IEA based on Ugt2b1 (Rno)
- Ugt36A1: marker via orthology, IEA based on Ugt2b1 (Rno)

Disease: diabetes mellitus
A glucose metabolism disease that is characterized by chronic hyperglycaemia with disturbances of carbohydrate, fat and protein metabolism resulting from defects in insulin secretion, insulin action, or both.
Identifier: DOID:9351
Synonyms: diabetes
Parent terms: is a endocrine system disease; is a glucose metabolism disease
Child terms with annotated genes: Donohue syndrome (1); maturity-onset diabetes of the young (11); microcephaly, epilepsy, and diabetes syndrome (2); thiamine-responsive megaloblastic anemia syndrome (3); pancreatic hypoplasia-diabetes-congenital heart disease syndrome (1); gestational diabetes (39); prediabetes syndrome (23); neonatal diabetes mellitus (8); Diabetes Complications (151); type 2 diabetes mellitus (380); type 1 diabetes mellitus (131)
